immunodeficiency 49
Rattus norvegicus, Rat Genome Database disease ontology annotations

A T cell deficiency characterized by T cell lymphopenia, low T-cell receptor excision circles, impaired T-cell proliferative responses, dysmorphic facial features, hypotonia and severe global developmental delay that has material basis in heterozygous mutation in the BCL11B gene on chromosome 14q32.2.

Identifier: DOID:0111979
Synonyms: IMD49; SCID, T CELL-NEGATIVE, B CELL-POSITIVE, NK CELL-POSITIVE, WITH INTELLECTUAL DISABILITY, SPASTICITY, AND CRANIOFACIAL ABNORMALITIES; severe combined immunodeficiency 49; severe combined immunodeficiency, T-cell-negative, B-cell-positive, NK-cell-positive, with intellectual disability, spasticity, and craniofacial abnormalities
Parent terms: is a autosomal dominant disease; is a T cell deficiency; is a severe combined immunodeficiency
Evidence codes: ISO sequence orthology

Genes annotated directly (1):
- Bcl11b (BCL11 transcription factor B): ISO from OMIM; ISO from ClinVar PMID:25741868
